Disease: parathyroid adenoma
Species: Rattus norvegicus
Database: Rat Genome Database disease ontology annotations
Description: A parathyroid gland benign neoplam that is located in the parathyroid.
Identifier: DOID:7608
Synonyms: adenoma of parathyroid; adenoma of the parathyroid gland; parathyroid adenomas
Parent terms: is a parathyroid gland benign neoplasm; is a adenoma
Evidence codes: ISO sequence orthology

Genes annotated directly (2):
- Cdc73 (cell division cycle 73): ISO from ClinVar PMID:12434154
- Men1 (menin 1): ISO from ClinVar PMID:12016472
